# carbonate dehydratase activity

Organism: Schizosaccharomyces pombe
Source: Gene Ontology annotations
Aspect: molecular function
Evidence codes: IBA biological aspect of ancestor; IEA electronic annotation

Catalysis of the reaction: hydrogencarbonate + H+ = CO2 + H2O.

Genes annotated directly (1):
- nce103 (carbonate dehydratase): enables, IEA; IBA

Identifier: GO:0004089
Synonyms: carbonic anhydrase activity
Parent terms: is a hydro-lyase activity
